# abnormal trochlear nerve morphology

Organism: Mus musculus
Source: Mouse Genome Informatics, Mammalian Phenotype annotations of single-gene genotypes

any structural anomaly of the fourth cranial nerve, which normally carries the motor innervation of the superior oblique muscles of the eye

Genes whose perturbation gives this phenotype (5):
- Nr6a1 (nuclear receptor subfamily 6, group A, member 1): Nr6a1<tm1Coo>/Nr6a1<tm1Coo> PMID:16530751
- Unc5c (unc-5 netrin receptor C): Unc5c<rcmTg(Ucp)1.23Kz>/Unc5c<rcmTg(Ucp)1.23Kz> PMID:16723533
- Phox2a (paired-like homeobox 2a): Phox2a<tm1(Phox2b)Mist>/Phox2a<tm1(Phox2b)Mist> PMID:16319924
- Otx2 (orthodenticle homeobox 2): Otx2<tm1Sia>/Otx2<+> PMID:7590242
- Tubb3 (tubulin, beta 3 class III): Tubb3<tm1.1Ece>/Tubb3<tm1.1Ece> PMID:20074521

Further genes annotated to more specific terms (4):
- Sema3f (sema domain, immunoglobulin domain (Ig), short basic domain, secreted, (semaphorin) 3F)
- Psph (phosphoserine phosphatase)
- Nrp2 (neuropilin 2)
- En1 (engrailed 1)

Identifier: MP:0001063
Synonyms: abnormal CN-IV morphology
Parent terms: is a abnormal cranial nerve morphology
Child terms with annotated genes: absent trochlear nerve (4)
